# retromammillary area, lateral part

Organism: Mus musculus (genes given as human orthologs)
Source: Harmonizome dataset Allen Brain Atlas Adult Mouse Brain Tissue Gene Expression Profiles
Set type: tissue
Association: gene-tissue associations by differential expression of gene across tissues
Measurement: gene expression by in situ hybridization

High expression (1112):
LGALS3, PHOSPHO2, PLEKHF2, EMG1, NMRK1, FAM181B, ACTL7B, CNGA2, C1GALT1, SMPD2, MYLK, ACRV1, TWSG1, NUTF2, DES, CHAD, RGS1, YTHDF2, JADE1, MUC13, NUPR1, LIN28B, MEPCE, CDC42EP5, NAPRT,
ME2, CLCC1, AQP7, SPTSSB, CAPN9, DCPH1, VKORC1, FTCD, FAM161B, TTLL12, ZNF593, SLC5A2, RNASE4, TGS1, KERA, CCDC127, REPS2, ISL2, VPS16, TMEM79, MB, BET1, MAIP1, DAXX, ZNG1A,
C4orf33, CD180, ASB15, SLC7A5, LRRC10, BEX4, CD320, CES4A, CHTF18, DHPS, PLA2G15, CLRN3, MBL2, RAD51B, MST1, ZHX1, REEP3, CCL22, CRIP3, MYOC, OASL, NYX, ANXA13, HGD, AAAS,
IL6R, PITX2, HACL1, TMEM209, USP1, PELI2, CPN1, PLEK2, NXNL1, NFIL3, IL17RB, ZNF354A, EFCAB5, FAH, SARDH, ZDHHC4, TSLIG2, CMKLR2, H2AZ2, EMP3, JPH2, CD74, COL19A1, MKRN1, MAGEA11,
RBP3, P2RY10, LAIR1, ARF6, ARPC1B, RNASE2, SLC35F6, ALDH9A1, RFC4, ART4, BTN2A2, LRRN4CL, CYP39A1, SLC5A11, TMEM196, PROM2, HMGCS2, NOC2L, CST8, CKAP2L, INO80C, INHBC, DNAJB8, SNCAIP, ANGPTL7,
PRDM9, MEIOC, SERPING1, FBP1, CRYBG2, CINP, ENPP1, COX16, HPX, JAML, ASB9, HYAL1, FGF21, CD300E, TMC6, PILRA, CREB3L3, CDC16, ZFYVE19, VWA1, APOF, EMC6, DNAJC24, FBP2, NT5C3A,
CEP41, EMCN, GPT, BLOC1S6, RNASE10, CTNS, POLD2, TIFAB, AK3, CDK18, USB1, RAB3IL1, ALKBH3, MYBPC2, MND1, EXOSC3, RWDD4, BEND5, MYOZ1, UNG, AADAT, CPXM2, DPEP1, MFSD6L, G6PC1,
DHRS7C, DTD2, ZBP1, NFYC, RNF135, LRIT1, TMEM184B, ADRB2, CD79A, CRP, RAI14, MPZL2, MTARC1, HOOK1, MYOF, MAPKAP1, CDCA7, SERP1, FBXO32, CD200R1, NECAP2, HLA-DQA1, TREX1, C11orf86, BGN,
ZNF711, LDOC1, RPS6KL1, BSPRY, CYP2E1, ADCYAP1, GPA33, GAST, RNF185, THUMPD1, SLC17A2, GSTA3, ANXA1, LMF1, AKR1D1, CD86, PSMG2, TNK1, HHAT, USP16, CCDC182, CELA1, PNN, CYP3A5, FGB,
RSU1, PLA1A, APPBP2, ZNF518B, TXNRD2, HIF1A, RHEBL1, SLC6A3, FOXRED2, FOXJ3, AKR1B10, SERPINB8, SELP, PTS, RMDN2, TAAR5, PDK4, TRIM31, PDIA5, SUSD1, STAB1, CHRDL1, ALPG, APOC4, P3H1,
TRMT6, EPHX3, MMP12, ADPGK, TMPRSS11D, OSBPL2, SLC28A2, COL4A1, SASS6, LAD1, MMP19, VWA5A, KRCC1, BCS1L, CENPN, ALKBH8, KYAT1, NUP155, STMND1, GNB1L, TCL1A, GLMP, RLBP1, DPH7, FGL1,
COL4A5, HDC, TMEM97, BDNF, BRD1, PNPLA2, GHRHR, MYCBPAP, BRCA2, SKIDA1, BMP10, GGT1, OXLD1, UCK2, CHRM5, ANGPTL3, TFAP2D, FGFR4, SLC26A6, TM9SF4, FIBP, DNAAF6, LIAS, ZNF395, PARVG,
LRCH1, C1QTNF6, PPCDC, SPATS2, SCN7A, PABPC4, GRHPR, CHRNB1, RWDD2B, RPS13, L2HGDH, TPMT, POFUT3, F3, ESRP1, ALDH1A2, RNF212, CSNK1E, HADH, CSHL1, PLSCR1, RAB7B, MAST2, PANX3, RPP21,
ENG, FCF1, CXCL13, ATG7, RIPPLY3, TEX12, IGF2BP3, MKNK1, FRG1, NR4A2, SFXN2, PLD1, AFM, POLR2H, ADAMTS2, FREM2, RUFY2, WBP4, CANT1, CIDEB, FXYD5, FASTKD4, PCDHA2, GK2, PPIH,
HCK, ITLN1, CASP9, BAIAP2L1, TNFRSF11B, AAR2, CETN3, KCNH8, PGM2, GET4, IGSF6, SMAD2, MPO, OR51T1, PACRGL, FABP5, SCARA5, ZNF275, CHD4, MGARP, UPK1B, DNA2, COX7A2, PSKH1, NHLH1,
BRI3, DPH6, C2orf80, MYL12B, SLC16A10, MAGEB1, DNASE2, GREM1, SNX4, CENPQ, ORMDL3, MANBA, KIN, ODF2L, RNF144A, METTL21A, NOP9, DAPK2, PDE6B, TRIB2, MATN1, FOXS1, ARHGAP6, LAP3, RTN4IP1,
PDGFRB, DENND10, ALDH1L1, GEMIN4, RBPMS2, ZNF618, MMP11, TRIM7, TGFB1I1, TMT1B, ARMCX3, ZPR1, LOC102723903, RAB38, TBC1D23, C2orf42, SLAMF7, ABHD4, FMO1, ZNF276, CCL2, TIMM50, OLFML3, SYPL2, PLEKHF1,
BNIP2, PMS1, SAA2-SAA4, ARG1, CTSE, LPXN, ADAM28, BTF3L4, FLII, SDS, ASPDH, ANKRD49, VTN, RGS7, NSMCE1, PTGDS, SDSL, TAPBPL, TAPBP, OR7A17, NUFIP1, FCGRT, AKT1, CCNE2, XXYLT1,
TMEM144, DMRTB1, ELL, USE1, RAB30, BAIAP2L2, MOGAT2, HECA, IGBP1, IGFBPL1, ATP11B, CP, RIPK3, RSBN1L, CMC2, RNF40, EBF3, EARS2, DDI2, PLA2R1, SPACA1, PROC, ZSWIM3, CALB1, JAG1,
TMEM106C, NR2E3, LIN9, ZNF658, FBXO43, CASTOR1, TLR6, PELI1, DEPDC1, PLEK, CWC15, MS4A6A, ANXA4, MYPN, WNT6, TMEM140, BCAT2, NRP2, CD1D, PEX11G, G3BP1, PPM1D, TCF25, DPPA4, TSLIG1,
WDR55, GNAS, MIOX, ZNF208, CPLX4, MMP9, RBM11, HOXA10, USP29, CMTM8, CD7, ADM, TBC1D12, CDH3, MBD3L1, CD19, IL2RB, DCDC2, CFAP58, TWF2, ETAA1, SLC25A24, IDO2, NTM, LTF,
NIPSNAP3A, LSM4, HVCN1, EVL, DUSP13B, FBLN5, SCPEP1, CARHSP1, SLC38A10, CYP4F12, ZG16, URI1, SYK, TMEM205, RAD51AP1, NCSTN, FOXA1, TRIM71, OSR1, LOC81691, CORO1C, TRIM27, CACUL1, GAS1, C19orf47,
PWP1, UGT2B28, MRPL43, CYP7A1, TOP3A, UGT1A4, C5AR2, FBLN1, C9orf152, DMTF1, MRC1, ASB5, FKBP9, MZT2A, CABP4, NOX4, SLC6A12, TOX4, CDC14A, NAGS, TMEM38B, TMPRSS7, ADH7, PTGS2, RNPEPL1,
MAMDC2, USP50, WEE2, SMIM3, RBBP8, LGALS9B, CYB561D2, LDB2, MS4A8, NKG7, EGF, IRGQ, ZFAND2A, CAV3, OAZ1, BTN1A1, UBE2Q2, BPIFA3, SKAP1, AMHR2, DGKB, NTSR1, C1orf198, ARMC12, CYP26A1,
ELOVL3, RAD51D, GTF2I, PLD2, SLC46A3, CD300C, TMA16, CD81, ATP1A2, CD96, CCDC158, CISH, CHAF1A, LYPD8, BBC3, MUC20, YDJC, PRR5, UBL5, ANPEP, ZNF879, OR5A1, ENOX2, TMPRSS11A, FABP3,
GFI1B, OR1Q1, LOXL3, TICAM1, HGFAC, ZCCHC24, SLC2A8, FZD2, USP21, AKAP10, PLBD1, OLFML1, NR1H3, TMEM161B, ECHDC1, DENND2C, SERINC1, HEATR6, FIBIN, EPHB1, LMBR1L, DPY19L2, CDX1, MED28, CDCA3,
TAP2, TBX6, TOP3B, SUSD3, F10, TRIM6-TRIM34, NEK5, COL11A1, MAPKAPK5, SSBP1, BICRA, BID, SIRT3, ARID3A, GPX7, SHE, SLC46A2, FCRL5, EDEM1, ACP2, SLC35B3, DCK, STX2, HSPA4, CSRNP1,
ACSM4, SLCO1A2, GNPAT, NUP98, CXCL17, DDIT4L, SCNM1, LTB4R, SYCN, CHIT1, IGF2, CDC73, SCAMP4, ZFP42, CST11, NOXA1, NUP58, SETDB2, IL22RA1, CHPT1, WDR6, UBE2T, COL9A1, ARR3, ODF4,
CLDN12, LRRC40, RIDA, EXOSC7, MACROH2A2, ZC3HAV1, LMLN, F2, PUDP, YIPF7, TRIML1, ADCY4, GGCX, TMEM37, REXO2, IL13RA2, HSD17B13, IL38, PLA2G2D, PABPC4L, DENND4B, A3GALT2, TMEM253, GPATCH2, TDRD7,
IGSF3, TRMT11, RIC8A, FETUB, PLSCR4, C11orf24, HEMGN, MTHFD2, FANK1, SLAIN2, ACAD10, PUM3, IFNLR1, GFI1, DHX34, MEOX1, CFAP300, CD84, CYP7B1, SULT1C3, TMEM176A, SPATA9, FKBP6, RD3, TAC1,
PCBD1, PDE6A, JMJD8, RPS27L, SLC25A21, PPP1R14D, EVA1A, NDFIP1, CDKAL1, EMC3, MIB2, RHBDF2, PAICS, PUS7, TLCD4, GTF2IRD1, AMZ1, DHFR, EEF1E1, BARD1, SPACA7, COMMD3-BMI1, XRCC4, OR7C2, ZNF780B,
SPACA3, GPN3, CD93, METTL18, RYR3, D2HGDH, ZSWIM1, TUBD1, ABHD5, MTBP, CTH, IFITM3, PLSCR3, PSMG1, PXMP4, IL2RG, MED7, BUB1, HOXD10, IFIT1B, ZBTB5, ZC2HC1B, NFKB2, TMCO4, DDX47,
CELA2A, GRAP2, HAUS4, MTSS2, AIF1L, CLDN8, ZNF622, DAPL1, GBP6, CFB, CTNNA3, MYOCD, SEC22A, COL1A1, PPP4C, RNF170, IL1RN, UTP14C, PARP9, MZT1, CCDC6, PCBD2, METRNL, RCAN1, IMPA2,
SACK1D, CAPS2, CARD19, ALDH18A1, MED27, SLC1A4, OMP, ERI1, CDK2AP1, TMEM45B, CD248, PUF60, RRH, CCDC81, MTIF2, ZNF454, PRELP, GJB5, ARRDC2, NAPEPLD, FOXL1, LRG1, HOXB1, GYS1, PRKCI,
SAMHD1, STAT5B, SLC39A7, TRAM2, C19orf53, TMEM63A, PGLYRP1, TMEM89, LETMD1, HIP1R, ABCC12, ACTL7A, EED, GCGR, PFDN2, SEC16A, AP5Z1, RPS24, LSM1, SERPINB12, FBXL8, RCBTB2, FHL5, IPO4, SLA2,
SEC31B, MAPK9, ARSK, PHF1, ADAMTSL2, PCGF1, TMEM145, SGCE, ALDH2, DUOXA1, ERG, CD300LF, CANX, GIGYF1, EHHADH, PLA2G2C, EIF4EBP1, GBA1, SYNGR3, WIPF2, GOLGA5, ZNF558, TMPRSS6, IL2RA, SPATA4,
TBL3, FLYWCH2, HYAL4, ABHD14B, ANXA10, RETN, MEX3A, VPS37C, ANKRD34A, SMTN, RAB13, GHDC, CAPZA3, RPL5, ARHGAP24, SLC6A11, TAOK2, AIMP2, RASSF7, ARHGEF10L, ITIH1, NCF4, RBM17, COP1, ZFP36,
ITGA10, FBLIM1, SLC2A4, CFAP418, ZNF410, NUP42, PHLDA1, CDC25C, CENPF, RUBCNL, INSL5, KLHDC3, HMG20B, MICALL2, ERLIN2, MTMR10, BCKDK, SPRTN, NUDCD2, LANCL1, SLC7A6OS, SYTL4, RAB44, TFB1M, KIF24,
QPCT, CCN4, TNFRSF17, FASLG, NRSN1, MMP3, UPF1, ZC3HC1, AARSD1, SLC26A1, TEX11, FBXW4, TAS2R40, SYNGR2, SGSM1, VHL, ECH1, FAM76B, TIGD3, SLIT2, ATAD5, TCF19, TMEM207, ZC3H8, PI4KA,
CHCHD5, CD247, TMC3, C1QTNF2, POGLUT2, SLC16A12, WSB1, ANO9, AIRE, KPNA7, HAUS8, COL1A2, SLC23A2, GSK3B, CCNB2, LSM2, LAMB2, BORA, FGFBP3, TMEM14C, TSPAN32, MAFG, COMMD8, SPMIP8, CPXM1,
NDST2, TRIB3, TEKT4, ZNF2, NCAPG2, GRHL1, RPL8, DENND2B, MAGT1, MAP3K21, PTRH2, FOXO1, EML6, BIRC5, F13B, HOOK3, NSG2, GTF2H1, RPS10, TMUB1, CPNE1, SLAMF9, GLYCTK, APOC2, DYDC1,
TRAPPC5, SAT2, PABPC5, SLC25A32, SLC12A5, CMBL, SLC25A35, P3H4, CPLANE1, AEBP2, GIN1, ADAMTSL5, TAS2R60, CALHM2, DEGS2, KIF22, ZFR, ACTN2, TWIST2, P2RY1, TMTC4, BOK, CLN3, EBP, DNASE1,
DNAAF2, DCAF11, CDK20, NAGA, CLSTN2, PLA2G4B, HACD1, RHOJ, MBD6, IGF2BP1, CNPY4, CLDN7, PLCD1, PSMD10, PPOX, CCDC71L, GPR4, PHOX2A, TMIE, NAT2, FMOD, PER3, GYS2, FAF2, KMO,
EPO, C14orf119, PTGIS, SECISBP2, PKD1L1, ACTR5, BMP15, MICU2, C19orf25, HSP90AB1, BSX, CD3E, KLK3, DEPDC7, LYSMD3, TLR2, RABL3, TNRC6A, MARCHF1, ASF1B, C1orf146, ARL6, MAPK1IP1L, VIL1, COL5A2,
GOLT1B, NKAIN4, MORC4, DNAAF11, CENPI, NRROS, LDB1, STX12, SLC4A1, OSGIN1, GABRG2, NEUROG2

Low expression (493):
UFD1 ZNF800 CSAD LRP12 POLR1H HSF1 HKDC1 SKP2 SLC22A14 PRDM15 CES5A POFUT4 PLEKHG4 MED20 TRIM11 DYNC2I1 CFAP184 JMJD6 HOMER3 PDCD2L PLCXD3 POLD3 PRR3 TENT4A SHC4
DGKI FGFR1OP2 ASXL1 TOPORS LDAH TRMT61A ITGB1BP2 STAC WDR64 NIT1 TBC1D2 CELSR2 HS3ST2 CDKN2A LRRIQ1 ZNF316 MAFB ANGPTL4 DPF3 OAZ3 CCDC121 TCTN2 JAGN1 ANKRD13C MDFIC
NLRP4 PIGM NPM3 PKP2 PRR29 NDUFA8 MDH1B PIGW ARID5B SKA1 GPR141 CD8A JMJD1C LMNB1 DNAH5 ABCC5 PTRH1 EIF3H WDFY2 ADCY1 SPRED2 NUP214 MPHOSPH10 PRPF39 FYCO1
CKLF RRP9 CIC RALGPS1 R3HCC1L CFAP53 BARX1 MGAT4A GNPTAB TMED9 GKN2 PRDM10 SLC29A2 EPC1 GAL3ST3 CUL9 CD6 ORMDL2 TDP2 PCCB OPN4 ABTB1 PRKCQ RPF1 MNAT1
VPS26C ASPRV1 UXS1 KRT75 MIP CCDC126 MYDGF TMEM167B BTBD2 TWIST1 AFG1L SLC45A4 BRSK2 KHNYN PRSS46P CACNA2D4 TICAM2 LMTK2 HIVEP3 PIGX SAFB2 NUP188 RUNX1T1 CFAP96 TNFRSF13B
PLPBP STC1 ALOXE3 URB1 MFAP3L ATP13A1 ADGRG7 GAB3 KATNIP YBX2 WBP11 NAA30 OIT3 RNF20 SLC17A7 PCDHGB7 NASP PLEKHS1 TMEM215 TYW1 ULK1 CFAP221 RP2 CPNE4 FKTN
EMC10 TPRG1 HPS1 MSRB1 DDA1 ZNF804A MRPL44 RHOBTB1 C19orf18 NEK7 RFT1 CCDC88A GALR3 MSL1 TXK DPP8 CNOT7 SUPT4H1 COG4 TMEM86B SIAH1 C18orf54 CABCOCO1 SUMO3 ZNF354C
CCDC191 PDS5A PLEKHM2 SYNCRIP UBE2E1 OCIAD2 TMEM102 ADCY9 SOWAHD DNTTIP1 CHST2 CEP126 YWHAZ CAMTA2 BMP2K ROBO3 KLF12 CC2D1B SYVN1 PSMA8 TP73 PIK3C2A CBL FSTL4 PGBD1
NPLOC4 PPARGC1B ZDHHC21 ABCG1 WDR13 ARL4D UNC50 SALL2 GTPBP3 ISG20L2 PRADC1 TMEM41A IER5L IDE HIRA CEP192 ABRAXAS1 DSC1 ZIC3 DPY30 DIXDC1 LYPD6 SMC3 DPP3 MARCHF9
TTLL1 TNPO2 FAM13C COX20 CFAP52 ADRM1 CUEDC1 UBR1 RNF4 LIN28A WNK4 PDE10A DPM1 IFT88 NADK CREBBP ZNF775 SFMBT1 PCGF5 CENPL DCBLD2 VTI1A POR PWWP2B MAP3K14
FBXO36 COPS8 KRT79 ENTREP2 PSME2 BLTP1 PPT1 AP1S2 GPATCH1 TBC1D30 GOLGA1 ZNF668 ZDHHC8 BMP3 FOLR1 PLCB1 ZNF367 KPNA4 PSME4 REV3L RRM2 UVRAG IL17A AMN1 RNASEH2B
SELENBP1 GPKOW TRIM29 POLD4 ZFP62 JAZF1 R3HDM4 LGI1 PBX2 DGKD ASAH2 ANKRD17 TRIM9 WDR59 HILPDA CHPF PRR32 SLC25A26 GEMIN8 MYF5 PAQR9 MECOM CEMIP2 KLHL41 PLPP7
KPNA1 IFNGR1 VIRMA ZBTB17 TRPV2 NPTX1 POLG TFAP2A JAK1 EDEM3 DDHD2 TNRC18 SNIP1 DLX4 HIF1AN THYN1 METTL1 CPT1C LPAR2 FOXK1 TRAPPC8 EIF5B SYN3 LAPTM4B DNAI1
EHD3 SGCB FAM111A CNFN SLC60A1 RLF CCR5 DDIT4 KCNJ4 ACVR1B PDCD10 OPRD1 SPINDOC CRIM1 PNPT1 BOD1L1 TOMM70 PIWIL2 CALHM6 SPIN4 LCN6 TPCN1 SPSB2 FBXO16 FBXW7
ZNF585A MRPL57 ANKMY2 TMEM80 PIN4 VARS2 COQ9 PRRT3 CTSG LRRN4 SEC23IP UHRF2 GMPPA WDR82 RTN4R H2AJ SKA2 GRAMD1B SFR1 SCFD1 PARP1 PHIP BICDL1 KAT14 TOGARAM1
SYCP3 CDK8 PCDHA13 CHP2 ADGRL1 THOP1 PTPN4 FPGT APEX1 UPK1A ZNF706 TRMT44 NET1 SORBS1 DMRTC2 PRAG1 WDR17 WASHC5 MYRIP DNAJB7 DMXL1 MMP24 PRKAG1 SELENOI MGA
MTDH C3orf18 TCEANC2 ARFGEF3 GSKIP ZMYM4 ATP2B1 NEK3 ORC2 TNMD NUDT7 MSL2 MEFV ANGEL1 DCST1 UNC13D FBXL15 FAR2 PYROXD2 SRSF7 MFSD8 AKTIP PARP2 WASF2 GOPC
NCAPD2 SCYL3 RNFT2 PSMD12 NDUFB6 NSUN7 IRF2BPL SPIRE1 ZDHHC7 ERC1 KRT80 CSNK1G1 POLE4 TMEM232 IMPA1 STARD3 MCM7 CFAP44 ODAD3 ZNF799 EFNB1 SLC26A9 MSANTD4 TRIO SRSF9
SCUBE2 NQO1 GALNT9 AP4S1 LGALSL KCTD2 SLC38A9 KIF21B TM9SF3 TMEM114 CLDN23 SF3A3 GPN1 FEZF2 SLC12A9 DCAF15 SAMD7 CAMKMT AKR1E2 TSEN54 SNRNP48 METTL3 PREB ABHD6 MECR
KLHDC1 DSTYK CCT5 OCM TIMM44 EMC7 SEMA6B LRRFIP1 WDR7 STIM2 USF3 G2E3 CEP20 OSBPL6 OAS3 CTTN RIPOR1 MARF1
